Speech Disorders
Homo sapiens, Enrichr library GeDiPNet 2023

Set type: genes associated with a disease
Resource: http://gedipnet.bicnirrh.res.in/

Genes (132):
- ABCB7 (ATP binding cassette subfamily B member 7)
- ACOX1 (acyl-CoA oxidase 1)
- ADNP (activity dependent neuroprotector homeobox)
- AGA (aspartylglucosaminidase)
- ALDH7A1 (aldehyde dehydrogenase 7 family member A1)
- ARG1 (arginase 1)
- ARID1B (AT-rich interaction domain 1B)
- ARL6 (ARF like GTPase 6)
- ASAH1 (N-acylsphingosine amidohydrolase 1)
- B3GALNT2 (beta-1,3-N-acetylgalactosaminyltransferase 2)
- BBIP1 (BBSome interacting protein 1)
- BBS1 (Bardet-Biedl syndrome 1)
- BBS10 (Bardet-Biedl syndrome 10)
- BBS12 (Bardet-Biedl syndrome 12)
- BBS2 (Bardet-Biedl syndrome 2)
- BBS4 (Bardet-Biedl syndrome 4)
- BBS5 (Bardet-Biedl syndrome 5)
- BBS7 (Bardet-Biedl syndrome 7)
- BBS9 (Bardet-Biedl syndrome 9)
- BCOR (BCL6 corepressor)
- CCDC22 (CCC complex scaffolding subunit CCDC22)
- CCDC28B (coiled-coil domain containing 28B)
- CEP290 (centrosomal protein 290)
- CFAP418 (cilia and flagella associated protein 418)
- CPT1A (carnitine palmitoyltransferase 1A)
- CTNNB1 (catenin beta 1)
- CXCR4 (C-X-C motif chemokine receptor 4)
- CYP27A1 (cytochrome P450 family 27 subfamily A member 1)
- DDOST (dolichyl-diphosphooligosaccharide--protein glycosyltransferase non-catalytic subunit)
- DDX3X (DEAD-box helicase 3 X-linked)
- DEAF1 (DEAF1 transcription factor)
- DNAAF4 (dynein axonemal assembly factor 4)
- DYM (dymeclin)
- EYA1 (EYA transcriptional coactivator and phosphatase 1)
- FH (fumarate hydratase)
- FKRP (fukutin related protein)
- FKTN (fukutin)
- FLII (FLII actin remodeling protein)
- FMR1 (fragile X messenger ribonucleoprotein 1)
- FOXI1 (forkhead box I1)
- GATA2 (GATA binding protein 2)
- GBA1 (glucosylceramidase beta 1)
- GCDH (glutaryl-CoA dehydrogenase)
- GDF5 (growth differentiation factor 5)
- GMPPB (GDP-mannose pyrophosphorylase B)
- GNAQ (G protein subunit alpha q)
- GPC3 (glypican 3)
- GPC4 (glypican 4)
- GRID2 (glutamate ionotropic receptor delta type subunit 2)
- GRIN2A (glutamate ionotropic receptor NMDA type subunit 2A)
- HAL (histidine ammonia-lyase)
- HBA1 (hemoglobin subunit alpha 1)
- HBA2 (hemoglobin subunit alpha 2)
- HDAC8 (histone deacetylase 8)
- HK1 (hexokinase 1)
- HLA-B (major histocompatibility complex, class I, B)
- IFT172 (intraflagellar transport 172)
- IFT27 (intraflagellar transport 27)
- IL12B (interleukin 12B)
- IQSEC2 (IQ motif and Sec7 domain ArfGEF 2)
- KCNJ10 (potassium inwardly rectifying channel subfamily J member 10)
- KMT2A (lysine methyltransferase 2A)
- LARGE1 (LARGE xylosyl- and glucuronyltransferase 1)
- LZTFL1 (leucine zipper transcription factor like 1)
- MANBA (mannosidase beta)
- MAPT (microtubule associated protein tau)
- MECP2 (methyl-CpG binding protein 2)
- MED12 (mediator complex subunit 12)
- MFSD2A (MFSD2 lysolipid transporter A, lysophospholipid)
- MITF (melanocyte inducing transcription factor)
- MKKS (MKKS centrosomal shuttling protein)
- MKS1 (MKS transition zone complex subunit 1)
- MLX (MAX dimerization protein MLX)
- MTOR (mechanistic target of rapamycin kinase)
- MYH3 (myosin heavy chain 3)
- NAA10 (N-alpha-acetyltransferase 10, NatA catalytic subunit)
- NALCN (sodium leak channel, non-selective)
- NECTIN1 (nectin cell adhesion molecule 1)
- NEU1 (neuraminidase 1)
- NF2 (NF2, moesin-ezrin-radixin like (MERLIN) tumor suppressor)
- NIPBL (NIPBL cohesin loading factor)
- NPHP1 (nephrocystin 1)
- OPHN1 (oligophrenin 1)
- ORAI1 (ORAI calcium release-activated calcium modulator 1)
- PAX1 (paired box 1)
- PDGFB (platelet derived growth factor subunit B)
- PIK3R1 (phosphoinositide-3-kinase regulatory subunit 1)
- PLPBP (pyridoxal phosphate binding protein)
- PNKD (PNKD metallo-beta-lactamase domain containing)
- PNPLA6 (patatin like domain 6, lysophospholipase)
- POMGNT1 (protein O-linked mannose N-acetylglucosaminyltransferase 1 (beta 1,2-))
- POMT1 (protein O-mannosyltransferase 1)
- POMT2 (protein O-mannosyltransferase 2)
- PRRT2 (proline rich transmembrane protein 2)
- PTEN (phosphatase and tensin homolog)
- RAB39B (RAB39B, member RAS oncogene family)
- RAD21 (RAD21 cohesin complex component)
- RAI1 (retinoic acid induced 1)
- RNF216 (ring finger protein 216)
- RPS6KA3 (ribosomal protein S6 kinase A3)
- SAMD9L (sterile alpha motif domain containing 9 like)
- SCAPER (S-phase cyclin A associated protein in the ER)
- SDCCAG8 (SHH signaling and ciliogenesis regulator SDCCAG8)
- SEPTIN9 (septin 9)
- SETD5 (SET domain containing 5)
- SLC13A5 (solute carrier family 13 member 5)
- SLC26A4 (solute carrier family 26 member 4)
- SMARCB1 (SWI/SNF related BAF chromatin remodeling complex subunit B1)
- SMC1A (structural maintenance of chromosomes 1A)
- SMC3 (structural maintenance of chromosomes 3)
- SRCAP (Snf2 related CREBBP activator protein)
- STIM1 (stromal interaction molecule 1)
- STS (steroid sulfatase)
- SUFU (SUFU negative regulator of hedgehog signaling)
- TAT (tyrosine aminotransferase)
- TBX1 (T-box transcription factor 1)
- TBXAS1 (thromboxane A synthase 1)
- TFAP2A (transcription factor AP-2 alpha)
- TGFB1 (transforming growth factor beta 1)
- TREM2 (triggering receptor expressed on myeloid cells 2)
- TRIM32 (tripartite motif containing 32)
- TTC8 (tetratricopeptide repeat domain 8)
- TTPA (alpha tocopherol transfer protein)
- TYROBP (transmembrane immune signaling adaptor TYROBP)
- UPB1 (beta-ureidopropionase 1)
- UPF3B (UPF3B regulator of nonsense mediated mRNA decay)
- VHL (von Hippel-Lindau tumor suppressor)
- VPS13B (vacuolar protein sorting 13 homolog B)
- WASHC5 (WASH complex subunit 5)
- WDPCP (WD repeat containing planar cell polarity effector)
- ZC4H2 (zinc finger C4H2-type containing)
- ZDHHC9 (zDHHC palmitoyltransferase 9)
